# Maffucci Syndrome

Organism: Homo sapiens
Source: DisGeNET, all sources
Class: Disease or Syndrome

Score 0.3 or more (3):
IDH1, IDH2, PTPN11

Score below 0.1, mostly text-mined (5):
OPN1SW, EP300, NPM1, TP53, CHEK2

UMLS: C0024454
